ampa
Homo sapiens, DSigDB

Evidence: ChEMBL activity

Targets (1):
- EHMT2 (euchromatic histone lysine methyltransferase 2): Potency 21192.3 nM
